microRNA set: double-strand break repair via nonhomologous end joining (GO:0006303)
Species: Rattus norvegicus
Database: miEAA, GO Annotations indirect mature

microRNAs (1):
- rno-miR-141-3p
